Organism: Homo sapiens
Source: Enrichr library Azimuth 2023
Set type: marker genes of a cell type
Resource: https://azimuth.hubmapconsortium.org/

Genes (9):
RGS18 H2AC6 CAVIN2 NRGN PF4 CLU GNG11 GP9 TUBB1

Gene list: PBMC-L2-Platelet
